Organism: Caenorhabditis elegans
Source: WormEnrichr library Phenotypes WormBase 2018
Set type: genes associated with a phenotype

Genes (1067):
cts-1, F46A9.2, hlh-26, cul-4, pbs-4, rpn-7, F46B6.9, kin-2, Y77E11A.7, gars-1, gpa-4, T24B8.7, eif-2beta, eps-8, lonp-1, etfb-1, csn-3, ddx-52, lpd-9, ZK353.9, mrpl-22, C23G10.2, perm-3, tufm-1, hil-7,
W02D9.2, T25B9.9, ndub-2, ndus-8, his-57, D1054.3, rplp-0, atp-4, ndub-6, pgal-1, F45H10.2, H06I04.3, eif-3.B, bar-1, lin-5, Y54G9A.7, F31A3.5, elt-2, R13H8.5, rnp-2, pept-3, let-716, ubxn-4, C23H5.8, Y17G9B.5,
pcca-1, vha-11, smo-1, nduf-2.2, drp-1, smgl-2, B0228.7, clik-1, pbo-1, ztf-2, Y57G11C.3, cox-5B, Y87G2A.1, ril-1, slc-25A18.1, mex-3, Y71H2AL.2, cdk-12, hmgs-1, T08B1.1, cpsf-2, npp-8, F52D10.2, lit-1, slc-25A37,
R10D12.8, K02E10.5, his-20, glp-4, nuo-2, pas-3, pcyt-1, M60.6, sel-11, fbxa-52, csn-5, wars-1, F10E9.5, ZK218.3, mafr-1, stc-1, eef-1B.1, T23B5.3, C16A3.5, C25A1.16, ndub-11, daf-11, rps-24, C34B2.4, pccb-1,
clec-178, snr-7, Y39B6A.1, fkh-10, gsa-1, Y22D7AL.10, vep-1, rsks-1, eif-3.I, rnp-6, znf-236, let-721, isw-1, lgg-1, snt-4, T06C12.9, eef-1A.2, cuti-1, rbm-22, eif-3.E, smg-1, ceh-74, vps-37, osm-11, mut-7,
ceh-39, sre-3, tbx-36, clec-38, F10E9.4, mrpl-32, glp-1, ztf-17, nduf-6, cdc-37, his-66, let-630, nlp-21, ZK813.1, csn-4, pdi-3, K04H4.5, sftb-1, bbln-1, pqn-75, prp-9, fubl-1, cyp-37A1, ptr-6, egl-8,
nuo-4, egl-45, F28D9.4, vars-1, cct-4, W09C3.3, smut-1, alh-6, ztf-23, ceh-20, ceh-60, gsr-1, pho-1, nhr-165, Y53G8AR.6, mut-16, his-30, klp-18, dnj-21, exos-3, W02D3.4, cdc-48.1, mrps-9, dlst-1, ltah-1.2,
erfa-1, rbm-34, srz-23, dhs-19, dlat-1, cdc-48.2, nhr-65, cey-4, zfp-3, F25H5.10, ZK1127.4, pmp-3, tag-151, ndub-8, B0280.9, ctl-1, smg-6, oga-1, smg-4, elb-1, F42C5.9, Y82E9BR.3, T23D8.3, dars-1, osm-7,
phb-1, phb-2, pigb-1, akt-2, C08F11.14, haf-4, his-54, dlat-2, let-611, lmn-1, tald-1, K06H7.7, tomm-22, ruvb-2, cdc-5L, ttc-4, ndub-10, T25G3.3, rpn-1, ceh-57, sams-3, cin-4, der-2, asd-2, daf-36,
rpl-37.1, elo-5, zmp-2, egl-13, nola-3, rpn-6.1, csn-2, cup-2, ima-3, haps-1, hda-2, lars-1, spt-5, hgrs-1, ain-1, F47B7.2, osgn-1, dbt-1, fipr-1, kle-2, F21C10.10, gsp-2, gclm-1, nbs-1, mrps-2,
Y119C1B.3, emc-1, spcs-1, btb-13, rle-1, paqr-1, rps-21, sdf-9, abu-14, gei-13, cdk-9, clsp-1, ufd-3, tin-44, arrd-20, nhr-67, cmd-1, rnr-2, srxa-6, pdhb-1, rpl-5, bus-24, C46H11.6, eif-1.A, pdi-2,
crt-1, T25F10.1, mom-2, npp-14, sptf-3, R07E5.19, H27M09.5, ncbp-1, fat-2, sars-2, epic-1, atp-1, cogc-5, rps-2, cfim-1, chtb-1, ifg-1, pbs-7, nhr-4, F30A10.9, cul-3, F29B9.11, clc-1, lpd-6, popl-1,
spd-5, cwn-2, C48B6.2, mrpl-2, bli-4, sknr-1, pek-1, snr-1, dld-1, mmcm-1, Y53F4A.2, rpn-9, nhr-88, apx-1, hsp-75, inpp-1, C54C6.4, wah-1, his-50, nhr-231, pyp-1, C56G3.2, snap-29, mdh-2, pan-1,
sec-61.G, uaf-1, gspd-1, lin-17, F23H12.5, cbl-1, H41C03.1, nosr-1, ZK1127.5, alg-1, iars-1, sin-3, rpc-2, ekl-1, eef-2, rpl-17, mrpl-1, Y82E9BR.2, aco-2, Y56A3A.30, cct-1, hinf-1, lim-4, C05G5.7, ceh-40,
tomm-40, hlh-28, C05C8.7, mrps-27, ctl-2, isp-1, lin-13, rhy-1, mrps-6, ZK1128.3, serr-1, lin-44, set-33, npp-9, endu-2, F39F10.4, pms-2, F14H3.9, ptc-3, kcc-2, dyn-1, F45E12.5, K04A8.10, kqt-2, drl-1,
rike-1, tsr-1, mog-7, tdo-2, pept-1, mct-6, nars-1, klf-3, C16C10.9, lin-23, rml-4, gdh-1, cif-1, sri-14, cutl-20, disl-2, rpl-18, hda-3, ZK484.7, gln-5, alh-1, copb-2, M60.4, T07A9.14, tbx-8,
E02D9.1, csr-1, Y57E12AL.6, rpoa-12, his-61, gob-1, pas-7, idha-1, ndub-7, F58F12.1, zipt-11, C38C6.3, T10E9.6, mev-1, tars-1, rpn-8, elt-6, vps-18, cox-7C, ubql-1, csn-6, his-31, emc-6, sdhb-1, snap-1,
pars-1, ech-1.2, rpt-5, smn-1, cox-6C, kgb-1, set-16, Y60A9.3, dab-1, act-1, rabr-2, eel-1, rec-1, slc-17.7, fbn-1, M57.2, kars-1, asg-2, pbs-3, fbf-2, stn-1, apy-1, npp-4, imb-2, mrps-18B,
rpn-11, ubr-1, cyp-13A8, npp-1, exos-7, dnj-11, ced-4, wdr-46, nhx-2, mut-15, frh-1, F31D4.2, pqn-80, sdz-20, cept-1, let-607, rpl-9, nmt-1, fat-7, nhr-141, ucr-1, ints-1, let-711, crml-1, adk-1,
eef-1A.1, his-4, oac-10, let-765, his-58, etfa-1, nhr-68, gei-4, Y73F8A.32, eif-1, daf-18, srv-7, his-3, lin-61, snr-5, rpn-10, timm-17B.1, use-1, rba-1, cct-5, bath-38, let-355, pqn-70, wrt-7, mfap-1,
hsp-4, F07B7.2, daf-3, gldi-8, rps-17, trd-1, icd-1, wdr-12, Y71F9AL.12, rpt-4, Y32H12A.6, cka-2, daf-2, sec-12, byn-1, znf-622, csn-1, tba-4, his-33, eak-4, let-92, bed-3, C31H5.6, nhr-154, M03C11.3,
K04G11.1, ccr-4, shc-1, hars-1, alh-4, skr-1, T26E3.7, atf-6, gcn-2, phkg-1, his-65, sna-3, emc-3, K01A6.4, oxa-1, kola-3, pag-1, tcer-1, flh-1, acdh-11, eif-2Bepsilon, rde-1, ddx-15, let-7, ant-1.1,
vps-33.1, rpac-19, arf-6, prp-21, his-48, rpl-7A, C25A1.1, F45G2.8, egl-18, irx-1, F16B12.6, prp-6, aars-2, pbs-6, metr-1, mrps-35, letm-1, hsp-1, itr-1, tgs-1, ddl-1, rpn-12, akt-1, AC8.6, nhr-50,
rpl-23, lin-41, R12A1.3, rpl-24, T10B5.4, atp-3, uri-1, emc-2, dhgd-1, T26C5.2, snr-2, cyc-2.1, tomm-20, rpl-23A.2, mrps-5, T25G12.3, B0207.11, mrpl-16, F14F3.5, unc-30, vha-17, kin-10, mdt-15, myrf-1, dct-18,
ttll-15, sex-1, act-2, ceh-18, cacn-1, ttc-36, nth-1, sar-1, vps-32.2, Y92H12BL.1, rab-7, noah-2, cyc-1, mep-1, rsd-2, F26A3.4, sago-1, rpac-40, fath-1, pas-5, Y75B8A.7, aex-2, pif-1, mrpl-38, mtr-4,
prp-31, rpl-8, nfs-1, his-52, nol-16, F57B9.3, nhr-25, R07E4.3, C46H11.3, cutl-18, dpy-8, gei-17, elo-2, sup-37, T03G6.1, W10G11.19, gsto-1, asb-2, T02D1.7, smg-2, prp-17, bed-1, lin-26, cox-4, F32H2.6,
R13H8.3, rha-2, F53B3.5, Y39B6A.13, arg-1, cal-6, ins-7, jamp-1, abtm-1, bckd-1B, F26E4.4, hach-1, T14B4.19, ceh-31, ceh-36, Y87G2A.13, acdh-1, eif-3.F, ppk-1, ntfc-1, Y38E10A.24, F23F1.4, K02F2.5, hlh-11, spp-17,
W03C9.5, nhr-265, R04F11.2, hbl-1, vha-3, xpa-1, dnj-7, rars-1, npp-16, ruvb-1, vhp-1, scpl-4, enpl-1, spk-1, uaf-2, sgk-1, cct-7, Y57G11C.31, sid-2, adss-1, ufd-1, qua-1, rab-5, ubc-1, dpy-9,
sek-6, cids-2, pro-2, dlc-1, fbxa-24, dpy-10, vha-6, prdx-2, rps-15A, asg-1, Y41C4A.9, nhr-7, ckr-1, timm-23, mrpl-47, clk-1, Y81G3A.4, tufm-2, hpo-18, eat-6, clu-1, unc-62, mrpl-15, F22B3.8, nhr-61,
eak-6, sek-3, mrpl-10, dpy-23, ztf-22, sdha-1, smg-5, zfp-1, C06C6.6, repo-1, daf-25, rpl-10a, fah-1, fars-1, cyld-1, pafo-1, pry-1, K12H6.2, prel-3, pst-1, rde-4, chil-6, dsh-2, C43H6.6, str-219,
sec-11, sams-1, nhr-114, ZK355.3, ubc-13, ints-4, C35D10.8, rnf-121, pdcd-2, R102.1, let-363, srpa-68, R53.4, hprt-1, irg-7, rpt-3, phf-30, lin-35, cdo-1, sel-1, eif-2Bbeta, fos-1, mrpl-4, rpl-36, act-3,
ceh-13, Y45F10D.7, his-8, slc-9B.2, his-71, hrpu-2, mthf-1, egl-20, F53H1.4, dsl-5, egas-3, spg-7, rps-10, vha-1, eak-3, F49C12.12, ceh-24, vsra-1, cth-2, paa-1, aip-1, eif-3.G, cyn-12, tbb-1, F56A8.5,
cyn-13, W06E11.1, Y47G6A.9, nap-1, rict-1, pbs-2, ctl-3, mrpl-44, mccc-1, gst-24, cash-1, alh-13, rpl-36A, his-5, cpf-2, cdk-8, rps-12, fbf-1, eef-1G, C50D2.1, ufd-2, ife-2, hsp-3, pqn-21, hmgr-1,
C30H6.9, vps-41, ddb-1, pqn-41, F54D5.7, Y45G5AM.9, dpy-20, slc-25A42, ears-1, fkh-9, hpo-41, pas-4, usp-50, sru-15, ceh-6, adsl-1, tpst-2, haf-1, ceh-32, dve-1, Y73B3A.18, mvk-1, mrpl-54, gas-1, sams-5,
vha-12, ran-3, T19B4.5, sco-1, gnrr-4, fasn-1, tbx-9, Y44F5A.1, mrpl-20, lpd-5, F32D8.13, hif-1, nhr-23, fat-6, Y61A9LA.5, suca-1, fars-3, ctps-1, lin-48, sca-1, nst-1, tir-1, Y47G6A.15, aha-1, sel-10,
atp-2, mrpl-37, tkt-1, hmg-6, Y17D7B.9, hda-1, ero-1, lmd-3, T07D10.3, hsf-1, F35E2.8, C08F8.2, K07A12.5, atfs-1, dap-3, ugt-44, skn-1, rps-20, his-18, eif-2Bgamma, rsp-8, F57B10.8, cdl-1, K12H4.5, dro-1,
gopc-1, asd-1, rnf-5, C37C3.2, axl-1, his-68, F27D4.4, C35B1.8, cgh-1, acdh-4, cars-1, rpn-2, Y116A8C.33, math-29, B0250.4, madf-8, his-39, cox-5A, mccc-2, gld-1, rotr-1, glf-1, cwn-1, vps-11, K07A1.10,
tceb-3, snr-3, cct-8, gcst-1, utp-14, garr-1, mrpl-24, pign-1, rpl-37.2, nuo-1, dcr-1, dut-1, ubc-7, mrps-30, nlp-40, cav-1, uba-2, K12H4.3, ncbp-2, tif-1A, wdr-23, ehn-3, apm-3, T02H6.11, pigl-1,
his-38, crn-1, T08E11.1, rps-5, mrpl-23, clec-106, eif-6, BE10.1, qars-1, flr-1, dpy-7, coq-1, nduf-5, hsp-60, gcsh-2, ceh-12, nhr-6, eif-2gamma, pas-6, nuo-6, rpb-7, xpo-1, sluh-7, T17H7.7, mlt-8,
xpo-2, ftt-2, F27C1.3, col-101, rnr-1, riok-1, npl-4.1, emb-9, cpn-3, pdha-1, gly-14, tra-1, his-28, sec-23, nduf-11, Y61A9LA.10, git-1, mes-4, ech-6, leo-1, cdh-12, E02H1.1, gfat-1, eakr-3, nhr-34,
dnj-25, B0250.3, osr-1, B0250.7, cct-2, npl-4.2, hlh-29, ndua-1, Y53G8B.3, snu-66, nhr-86, C46F11.5, iars-2, cchl-1, fbxc-40, inf-1, rsp-7, vps-36, rpm-1, Y105C5B.23, hsp-6, ZK1127.6, uba-5, M01E5.4, vps-39,
age-1, sym-2, mrpl-30, marc-2, snrp-3, vab-3, ncl-1, his-7, gfl-1, nhr-101, pdi-6, pha-4, lsy-22, sfxn-2, his-47, rrsr-1, K02E2.1, pes-7, pop-1, fum-1, mbr-1, mtk-1, Y46G5A.6, flh-2, drh-1,
his-22, rplp-2.1, ZK1127.3, daf-16, mce-1, teg-4, sars-1, sbp-1, nduf-7, egl-9, pod-2, rps-28, dhcr-7, vhl-1, Y49F6B.2, acs-1, rrp-8

Gene list: transgene expression increased WBPhenotype:0001236
